Pathway: Activation, translocation and oligomerization of BAX
Species: Rattus norvegicus
Database: Reactome, Enrichment Map gene sets
Identifier: R-RNO-114294.1
Note: members projected from human orthologs

Genes (2):
- Bax (BCL2 associated X, apoptosis regulator)
- Bid (BH3 interacting domain death agonist)
